Infantile cerebellar-retinal degeneration ORPHA:313850
Homo sapiens, Enrichr library Orphanet Augmented 2021

Set type: genes associated with a disease
Resource: http://www.orphadata.org/

Genes (101):
- UBA1 (ubiquitin like modifier activating enzyme 1)
- RUSF1 (RUS family member 1)
- FAM234A (family with sequence similarity 234 member A)
- NECAB3 (N-terminal EF-hand calcium binding protein 3)
- PTGES2 (prostaglandin E synthase 2)
- CPTP (ceramide-1-phosphate transfer protein)
- ERI3 (ERI1 exoribonuclease family member 3)
- COX8A (cytochrome c oxidase subunit 8A)
- ESRRA (estrogen related receptor alpha)
- KLHDC3 (kelch domain containing 3)
- PCYT2 (phosphate cytidylyltransferase 2, ethanolamine)
- PPP2R1A (protein phosphatase 2 scaffold subunit Aalpha)
- RAD23A (RAD23 nucleotide excision repair protein A)
- ISOC2 (isochorismatase domain containing 2)
- FASTK (Fas activated serine/threonine kinase)
- GET3 (guided entry of tail-anchored proteins factor 3, ATPase)
- CLUH (CLUH binding protein of NUMT mRNA)
- TMEM94 (transmembrane protein 94)
- SNTA1 (syntrophin alpha 1)
- DCTN1 (dynactin subunit 1)
- ERAL1 (Era like 12S mitochondrial rRNA chaperone 1)
- ABCF3 (ATP binding cassette subfamily F member 3)
- GBF1 (golgi brefeldin A resistant guanine nucleotide exchange factor 1)
- IDH3B (isocitrate dehydrogenase (NAD(+)) 3 non-catalytic subunit beta)
- CYC1 (cytochrome c1)
- ACADS (acyl-CoA dehydrogenase short chain)
- SMG5 (SMG5 nonsense mediated mRNA decay factor)
- PSMD3 (proteasome 26S subunit, non-ATPase 3)
- MDH2 (malate dehydrogenase 2)
- IRF2BP1 (interferon regulatory factor 2 binding protein 1)
- ENTPD6 (ectonucleoside triphosphate diphosphohydrolase 6)
- USP5 (ubiquitin specific peptidase 5)
- AP2M1 (adaptor related protein complex 2 subunit mu 1)
- ALDOA (aldolase, fructose-bisphosphate A)
- BSG (basigin (Ok blood group))
- ALDH4A1 (aldehyde dehydrogenase 4 family member A1)
- FBXW5 (F-box and WD repeat domain containing 5)
- SDHA (succinate dehydrogenase complex flavoprotein subunit A)
- IPO13 (importin 13)
- MED24 (mediator complex subunit 24)
- PTPA (protein phosphatase 2 phosphatase activator)
- GPX4 (glutathione peroxidase 4)
- COPG1 (coat protein complex I subunit gamma 1)
- CS (citrate synthase)
- PHPT1 (phosphohistidine phosphatase 1)
- ECH1 (enoyl-CoA hydratase 1)
- UQCRC2 (ubiquinol-cytochrome c reductase core protein 2)
- WDR24 (WD repeat domain 24)
- ATP5F1B (ATP synthase F1 subunit beta)
- ACO2 (aconitase 2)
- PPP1R16A (protein phosphatase 1 regulatory subunit 16A)
- SGTA (small glutamine rich tetratricopeptide repeat co-chaperone alpha)
- MRPL12 (mitochondrial ribosomal protein L12)
- PRADC1 (protease associated domain containing 1)
- SCYL1 (SCY1 like pseudokinase 1)
- LONP1 (lon peptidase 1, mitochondrial)
- FARSA (phenylalanyl-tRNA synthetase subunit alpha)
- CLPTM1 (CLPTM1 regulator of GABA type A receptor forward trafficking)
- UQCRC1 (ubiquinol-cytochrome c reductase core protein 1)
- GRINA (glutamate ionotropic receptor NMDA type subunit associated protein 1)
- MLF2 (myeloid leukemia factor 2)
- THAP4 (THAP domain containing 4)
- MFN2 (mitofusin 2)
- GOT1 (glutamic-oxaloacetic transaminase 1)
- PEX14 (peroxisomal biogenesis factor 14)
- POLDIP2 (DNA polymerase delta interacting protein 2)
- HADHB (hydroxyacyl-CoA dehydrogenase trifunctional multienzyme complex subunit beta)
- AAMP (angio associated migratory cell protein)
- IDH3G (isocitrate dehydrogenase (NAD(+)) 3 non-catalytic subunit gamma)
- GYS1 (glycogen synthase 1)
- IGSF8 (immunoglobulin superfamily member 8)
- OGDH (oxoglutarate dehydrogenase)
- COPS7A (COP9 signalosome subunit 7A)
- GPS1 (G protein pathway suppressor 1)
- TESK1 (testis associated actin remodelling kinase 1)
- ECHS1 (enoyl-CoA hydratase, short chain 1)
- ENDOG (endonuclease G)
- CUEDC2 (CUE domain containing 2)
- MDH1 (malate dehydrogenase 1)
- GPAA1 (glycosylphosphatidylinositol anchor attachment 1)
- TUFM (Tu translation elongation factor, mitochondrial)
- SREBF2 (sterol regulatory element binding transcription factor 2)
- NDUFS2 (NADH:ubiquinone oxidoreductase core subunit S2)
- ECSIT (ECSIT signaling integrator)
- TMX2 (thioredoxin related transmembrane protein 2)
- REPIN1 (replication initiator 1)
- TAB1 (TGF-beta activated kinase 1 (MAP3K7) binding protein 1)
- MCRS1 (microspherule protein 1)
- NDUFV1 (NADH:ubiquinone oxidoreductase core subunit V1)
- MRPL38 (mitochondrial ribosomal protein L38)
- SLC25A11 (solute carrier family 25 member 11)
- HACL2 (2-hydroxyacyl-CoA lyase 2)
- RCC1L (RCC1 like)
- NCKIPSD (NCK interacting protein with SH3 domain)
- NDUFA13 (NADH:ubiquinone oxidoreductase subunit A13)
- SLC33A2 (solute carrier family 33 member 2)
- RNF123 (ring finger protein 123)
- COQ9 (coenzyme Q9)
- MLST8 (MTOR associated protein MLST8)
- POLRMT (RNA polymerase mitochondrial)
- ACADVL (acyl-CoA dehydrogenase very long chain)
